Organism: Homo sapiens
Source: DisGeNET, all sources
Class: Disease or Syndrome

Score 0.1 to 0.3 (16):
CSF2 ETV6 FANCB FGFR1 IL4 IL5 IL13 PDGFRA PDGFRB CCL11 CCL24 CCL26 POSTN IL25 FIP1L1 IL33

Score below 0.1, mostly text-mined (272):
MYDGF COPD IL6 IL9 IL10 IL17A CCR3 MYH11 CEL JAK2 RNASE3 STAT6 BCR IL3 IL18 RRBP1 CCL17 EPX FEV TSLP ABL1 AHR GATA3 IFNA1 IFNA13
IFNG IL5RA CXCL8 KIT LGALS9 CCL5 TNF IL33R SLC27A5 IL22 PARP9 CCDC88C SFTPA2 CNR2 CRP ESR1 FLT3 GATA2 IFNB1 IL1A IL1B IL2 IL2RA IL15 ISG20
MBL2 MPO MTHFR MYB NOS2 SCNN1B CCL13 SFTPD SPP1 STAT5B TGFB1 TLR4 EBI3 PTGDR2 QPCT DERL1 CEP85L MIR21 AOC1 PARP1 ANPEP FAS FASLG AR ARG1
ATP12A ATP4A BCL2 BCL6 BDNF BRAF RUNX1 CBFA2T3 CBFB FLVCR2 CD1D CD2 CD4 CD80 CD86 CLCA1 CCR1 CCR4 MAP3K8 COX8A CPOX CRK CRYGC MAPK14 CSF3
CTLA4 CTNND2 CYP2C19 DRD2 EIF4EBP1 ELANE F2 FABP4 FAP FKBP4 FKBP5 FLG FLNC GATA1 GCG GLP1R GOLGB1 GPT GRB2 NR3C1 HMGB1 SLC29A2 HES1 HSPG2 NDST1
HTC2 TNC ICAM1 ICAM3 IFNA2 IFNGR1 IGH IGHE IL4R IL11 IL15RA TNFRSF9 CXCL10 KLHL27 IRF3 IRF7 ITGAM ITGB7 LAMC2 LEP LTBR KMT2A MMP1 MMP12 MYH9
NFATC2 NFE2L2 NOS1 NUMA1 P2RX4 PCM1 PDCD1 ABCB1 SERPINB10 PLA2G5 PPARG PTPA MAPK1 MAPK3 MAP2K3 LGMN PTEN PTGDR PTGDS PTGS2 RAB27A RAG2 RARS1 RBMY1A1 RNASE2
S100A4 S100A12 SCN1A CCL3 SDC2 SELL SLC6A3 STAT3 STAT5A TAC1 TRBV20OR9-2 THY1 NKX2-1 TLR2 TP53BP1 TWIST1 TNFSF4 VCAM1 VDR WT1 ZAP70 EOS AIMP2 ARHGEF5 TP63
TNFSF14 TNFRSF10C IL18R1 TIMELESS TRIP11 COX5A GRAP2 IL27RA TRAF4 HS2ST1 CCP110 SH2B3 CLEC10A AHSA1 PDPN CXCR6 RRAGA TRAF3IP2 CPSF4 CNTRL ACOT7 IKZF2 ICOSLG NOCT RNF19A
POLDIP2 CHIC2 HAVCR1 FOXP1 IL37 SIGLEC8 HPGDS DBNL CRNN MBL3P FOXP3 RTEL1 IL17D ETNK1 CTNNBL1 LTB4R2 IL21 IGAN1 CRLF2 PDF LRRC31 LPCAT1 TET1 HAVCR2 DTD1
ORMDL3 IL17F NLRP3 SLC25A25 CD200R1 WDR36 CD300LF IFNLR1 OXER1 CRYGEP FLCN THSD7A IL27 TAC4 OR10A4 NANOS2 RBMY2DP RBMY1D MIR221 MIR223 MIR619 MIR4486

Disease: Eosinophilic disorder
UMLS: C1306759
